GO term: glycoprotein catabolic process
Species: Macaca mulatta
Database: Gene Ontology annotations
Description: The chemical reactions and pathways resulting in the breakdown of a glycoprotein, a protein that contains covalently bound glycose (i.e. monosaccharide) residues; the glycose occurs most commonly as oligosaccharide or fairly small polysaccharide but occasionally as monosaccharide.
Identifier: GO:0006516
Synonyms: glycoprotein breakdown; glycoprotein catabolism; glycoprotein degradation
Parent terms: is a glycoprotein metabolic process; is a protein catabolic process; is a carbohydrate derivative catabolic process
Child terms with annotated genes: proteoglycan catabolic process (21); elastin catabolic process (1); ubiquitin-dependent glycoprotein ERAD pathway (3)
Aspect: biological process
Evidence codes: IBA biological aspect of ancestor; IEA electronic annotation

Genes annotated directly (1):
- NGLY1 (N-glycanase 1): involved in, IBA; IEA

Genes annotated directly: involved in, IBA (6):
- FBXO2 (F-box protein 2)
- FBXO17 (F-box protein 17)
- NCCRP1 (NCCRP1, F-box associated domain containing)
- FBXO44 (F-box protein 44)
- MANBA (mannosidase beta)
- FBXO6 (F-box protein 6)

Genes annotated directly: involved in, IEA (7):
- STT3B (STT3 oligosaccharyltransferase complex catalytic subunit B)
- MAN2B1 (mannosidase alpha class 2B member 1)
- GLB1 (galactosidase beta 1)
- EDEM3 (ER degradation enhancing alpha-mannosidase like protein 3)
- NEU4 (neuraminidase 4)
- MAN2B2 (mannosidase alpha class 2B member 2)
- NEU2 (neuraminidase 2)

Further genes annotated to more specific terms (23):
EDEM1, ARSB, SGSH, HPSE, HEXA, MMP12, NAGLU, SULF1, ADAMTS20, EDEM2, ADAMTS4, HYAL4, HEXB, ADAMTS12, GUSBA, GNS, SULF2, POMK, IDS, IDUA, HYAL1, GPC1, APRT
